Organism: Mus musculus
Source: miEAA, miRWalk GO mature

microRNAs (23):
mmu-miR-425-5p mmu-miR-24-3p mmu-miR-34b-5p mmu-miR-758-3p mmu-miR-19b-3p mmu-miR-9-5p mmu-miR-136-5p mmu-miR-7b-5p mmu-miR-301b-3p mmu-miR-297a-5p mmu-miR-324-3p mmu-miR-17-5p mmu-miR-30e-5p mmu-miR-26a-5p mmu-miR-16-5p mmu-miR-181a-5p mmu-miR-124-3p mmu-miR-149-5p mmu-miR-541-5p mmu-miR-340-5p mmu-let-7b-5p mmu-miR-362-5p mmu-miR-15a-5p

microRNA set: GO0006836 neurotransmitter transport
